NOL7
Homo sapiens, Harmonizome dataset Pathway Commons Protein-Protein Interactions

nucleolar protein 7, 27kDa.  (NCBI Entrez Gene Database, 51406)

Link: http://www.ncbi.nlm.nih.gov/gene/51406
Set type: interacting protein
Association: protein-protein associations from low-throughput or high-throughput protein-protein interaction data
Measurement: association by data aggregation

Genes (169):
RPS24, KLF3, SUB1, PIN4, RPS8, MGME1, PTRH1, PRR15, HRAS, HNRNPU, CCNG1, KDM4D, SSBP1, RPA2, RPS3, MPG, C1orf35, INTS3, RPL35, NCBP3, TMA7, HNRNPAB, TAF1, SPANXN4, FOS,
H1-5, RPS14, NR4A1, TFAM, TRIM44, CCDC28A, UBD, GCC1, RBM4, RPL22, SPRR4, RNF2, SPACA9, DRAP1, RPL38, UBC, PSMD4, RPL24, CIRBP, SUPT16H, SRP19, VCY, RPS28, XRCC1, CALM1,
OTUD6B, LIG3, RPS3A, DEXI, CYREN, RPS9, RPL27A, NOPCHAP1, CTTN, PDAP1, RPL23A, RPL30, EBAG9, DYNC1I1, SERTAD1, POLDIP3, SRSF5, GDF15, GLIPR2, DENND6B, CNOT8, PARP1, FGF12, TMEM252, WDR5,
NOP16, TTLL7, UBE2S, EIF1AY, RPL23, HMGN3, ELOF1, TOP3A, RPS11, XRCC6, MAPKAPK3, FBL, NOC2L, CALU, LAMA5, NRF1, AMMECR1L, RPL29, EPB41, FUS, RPS23, RABEPK, MSL3, MYC, RPS4X,
MSH3, POLB, APP, HNRNPD, ZNF239, H1-10, XRCC5, DDX55, DUX3, AURKA, C8orf33, HNF4A, CDH1, PRKDC, RBM14, GARIN6, RPS26, CCNB3, IPPK, ANAPC15, RPL39L, RPUSD3, ALYREF, NUCLEOLIN, CLIP4,
PPARG, SRP9, TERF1, RPS13, EPB41L4A, RPS6, HYCC2, RPA1, RPL31, VRK1, MAP2, DNAJC8, SRSF9, RPL17, MSH2, PAXIP1, ASXL1, LYZ, METTL17, MAX, KANSL2, DDX28, RAD51AP1, CNBP, SRP14,
SART3, COA5, SPC24, RPS10, EHHADH, PCLO, SLAIN2, TBC1D22B, CSNK2A2, HMGB2, RPS15A, LLGL2, MRPS23, CCDC59, MAPKAPK5, IFRD2, RPA3, PPP2R3B, RPS7
